CYSTEINE METHYL-ESTER HCL
Homo sapiens, DGIdb

Targets (5):
- ALDH1A1 (aldehyde dehydrogenase 1 family member A1): DTC
- EHMT2 (euchromatic histone lysine methyltransferase 2): DTC
- MAPT (microtubule associated protein tau): DTC
- PLK1 (polo like kinase 1): DTC
- VDR (vitamin D receptor): DTC
